lactic acidosis
Mus musculus, Alliance of Genome Resources disease annotations

A metabolic acidosis characterized by buildup of lactate.

Identifier: DOID:3650
Parent terms: is a metabolic acidosis
Child terms with annotated genes: mitochondrial DNA depletion syndrome 9 (1); mitochondrial pyruvate carrier deficiency (1); GRACILE syndrome (1); combined oxidative phosphorylation deficiency 2 (1); combined oxidative phosphorylation deficiency 3 (1); Congenital Infantile Lactic Acidosis (1)
Evidence codes: IEA electronic annotation; TAS traceable author statement

Associated genes (10):
- Dlat (dihydrolipoamide S-acetyltransferase): implicated via orthology, IEA based on dlat (Dre)
- Iscu (iron-sulfur cluster assembly enzyme): implicated via orthology, IEA based on ISCU (Hsa)
- Lyrm7 (LYR motif containing 7): implicated via orthology, IEA based on MZM1 (Sce)
- mt-Nd6 (NADH dehydrogenase 6, mitochondrial): implicated, TAS (mt-Nd6<m2Jiha>) PMID:20674568
- Pnpla8 (patatin-like phospholipase domain containing 8): implicated via orthology, IEA based on PNPLA8 (Hsa)
- Pygl (liver glycogen phosphorylase): implicated via orthology, IEA based on PYGL (Hsa), Pygl (Rno)
- Slc25a31 (solute carrier family 25 (mitochondrial carrier; adenine nucleotide translocator), member 31): implicated via orthology, IEA based on PET9 (Sce)
- Slc25a4 (solute carrier family 25 (mitochondrial carrier, adenine nucleotide translocator), member 4): implicated via orthology, IEA based on PET9 (Sce)
- Slc25a5 (solute carrier family 25 (mitochondrial carrier, adenine nucleotide translocator), member 5): implicated via orthology, IEA based on PET9 (Sce)
- Trmt5 (TRM5 tRNA methyltransferase 5): implicated via orthology, IEA based on TRM5 (Sce)

Further genes annotated to more specific terms (6):
Suclg1 Dld Mrps16 Mpc1 Bcs1l Tsfm
